Organism: Mus musculus
Source: Enrichr library MGI Mammalian Phenotype 2017
Set type: genes associated with a phenotype

Genes (37):
Agtr2 Alpl Cav1 Cd68 Cebpb Clcn7 Csf1 Ctsk Dmp1 F2r Farp2 Fos Galnt3 Gata1 Hivep3 Ibsp Inpp4b Jdp2 Lrrk1 Mir188 Nbr1 Ncor2 Pdia3 Phospho1 Ptpn2
Ptpre Sbno2 Slc5a1 Slc5a2 Snx10 Socs2 Sost Thra Tmem64 Tnfrsf11a Tnfsf11 Tyrobp

Set: MP:0010868 increased bone trabecula number
